Set: FZD10
Species: Homo sapiens
Database: Enrichr library BioPlex 2017
Set type: proteins that physically interact with the named protein or belong to its complex
Resource: http://bioplex.hms.harvard.edu/

Genes (48):
- IPO9 (importin 9)
- EBP (EBP cholestenol delta-isomerase)
- NRP1 (neuropilin 1)
- ATP6V0A2 (ATPase H+ transporting V0 subunit a2)
- SLC39A1 (solute carrier family 39 member 1)
- NCAPG (non-SMC condensin I complex subunit G)
- FAM241A (family with sequence similarity 241 member A)
- HEATR3 (HEAT repeat containing 3)
- EIF2B4 (eukaryotic translation initiation factor 2B subunit delta)
- ATP2B2 (ATPase plasma membrane Ca2+ transporting 2)
- GNB4 (G protein subunit beta 4)
- NCAPD2 (non-SMC condensin I complex subunit D2)
- CAND2 (cullin associated and neddylation dissociated 2 (putative))
- VEZT (vezatin, adherens junctions transmembrane protein)
- TNPO2 (transportin 2)
- NCAPH (non-SMC condensin I complex subunit H)
- DYM (dymeclin)
- TMED8 (transmembrane p24 trafficking protein family member 8)
- YIPF3 (Yip1 domain family member 3)
- ATP6V0A1 (ATPase H+ transporting V0 subunit a1)
- GEMIN4 (gem nuclear organelle associated protein 4)
- ZW10 (zw10 kinetochore protein)
- CRELD1 (CRELD disulfide isomerase 1)
- BTAF1 (B-TFIID TATA-box binding protein associated factor 1)
- TNPO3 (transportin 3)
- TSPAN15 (tetraspanin 15)
- IPO11 (importin 11)
- TBC1D9B (TBC1 domain family member 9B)
- GLMN (glomulin)
- CIP2A (cellular inhibitor of PP2A)
- RINT1 (RAD50 interactor 1)
- THADA (THADA armadillo repeat containing)
- XPO4 (exportin 4)
- LGALS1 (galectin 1)
- SAAL1 (serum amyloid A like 1)
- VPS8 (VPS8 subunit of CORVET complex)
- EVI5 (ecotropic viral integration site 5)
- EIF2B3 (eukaryotic translation initiation factor 2B subunit gamma)
- GSTCD (glutathione S-transferase C-terminal domain containing)
- SETX (senataxin)
- EIF2B5 (eukaryotic translation initiation factor 2B subunit epsilon)
- MYADM (myeloid associated differentiation marker)
- SMC2 (structural maintenance of chromosomes 2)
- EVI5L (ecotropic viral integration site 5 like)
- ATRIP (ATR interacting protein)
- IPO7 (importin 7)
- XPO7 (exportin 7)
- INTS12 (integrator complex subunit 12)
